Organism: Mus musculus
Source: miEAA, TransmiR Transcription factors precursor

microRNAs (54):
mmu-mir-30e, mmu-mir-12191, mmu-mir-7116, mmu-mir-5123, mmu-mir-101c, mmu-mir-30c-1, mmu-mir-709, mmu-mir-6955, mmu-mir-7650, mmu-mir-7090, mmu-mir-5615-1, mmu-mir-8114, mmu-mir-7046, mmu-mir-6922, mmu-mir-101b, mmu-mir-7080, mmu-mir-7666, mmu-mir-3077, mmu-mir-6930, mmu-mir-6960, mmu-mir-7082, mmu-mir-5122, mmu-mir-7069, mmu-mir-7036a, mmu-mir-1938,
mmu-mir-872, mmu-mir-320, mmu-mir-7a-1, mmu-mir-6939, mmu-mir-12188, mmu-mir-7079, mmu-mir-3113, mmu-mir-6945, mmu-mir-15b, mmu-mir-3535, mmu-mir-6926, mmu-mir-7052, mmu-mir-6952, mmu-mir-5133, mmu-mir-7065, mmu-mir-16-2, mmu-mir-6913, mmu-mir-3064, mmu-mir-6236, mmu-mir-1967, mmu-mir-6921, mmu-mir-3086, mmu-mir-706, mmu-mir-719, mmu-mir-7081,
mmu-mir-7237, mmu-mir-98, mmu-let-7f-2, mmu-mir-7006

microRNA set: Ncapd3
